# Peripheral neuropathy

Organism: Homo sapiens
Source: Enrichr library Jensen DISEASES
Set type: genes associated with a disease
Resource: http://diseases.jensenlab.org/

Genes (25):
- ARSA (arylsulfatase A)
- NAA50 (N-alpha-acetyltransferase 50, NatE catalytic subunit)
- SPTLC2 (serine palmitoyltransferase long chain base subunit 2)
- TXNL1 (thioredoxin like 1)
- CASC3 (CASC3 exon junction complex subunit)
- SPTLC1 (serine palmitoyltransferase long chain base subunit 1)
- GJC3 (gap junction protein gamma 3)
- PDK3 (pyruvate dehydrogenase kinase 3)
- RETREG1 (reticulophagy regulator 1)
- NTRK1 (neurotrophic receptor tyrosine kinase 1)
- TNFRSF8 (TNF receptor superfamily member 8)
- CEP72 (centrosomal protein 72)
- ATXN2 (ataxin 2)
- SLC12A6 (solute carrier family 12 member 6)
- KIF1A (kinesin family member 1A)
- WNK1 (WNK lysine deficient protein kinase 1)
- PRDM12 (PR/SET domain 12)
- NDRG1 (N-myc downstream regulated 1)
- TFG (trafficking from ER to golgi regulator)
- CCT4 (chaperonin containing TCP1 subunit 4)
- GJB3 (gap junction protein beta 3)
- MTRFR (mitochondrial translation release factor in rescue)
- CCT5 (chaperonin containing TCP1 subunit 5)
- HYCC1 (hyccin PI4KA lipid kinase complex subunit 1)
- MYOT (myotilin)
